Driver genes in THYM
Homo sapiens, IntOGen compendium of mutational cancer drivers

Parent terms: is a Cancer driver genes, all tumour types

Drivers (13):
- BCOR (BCL6 corepressor): loss of function, (3% of 122 samples, TCGA_WXS_THYM)
- CNTRL (centriolin): loss of function, (2% of 122 samples, TCGA_WXS_THYM)
- CSF1R (colony stimulating factor 1 receptor): loss of function, (2% of 122 samples, TCGA_WXS_THYM)
- CYLD (CYLD lysine 63 deubiquitinase): loss of function, (2% of 122 samples, TCGA_WXS_THYM)
- GTF2I (general transcription factor IIi): activating, (49% of 122 samples, TCGA_WXS_THYM)
- HDAC4 (histone deacetylase 4): activating, (3% of 122 samples, TCGA_WXS_THYM)
- HRAS (HRas proto-oncogene, GTPase): activating, (8% of 122 samples, TCGA_WXS_THYM)
- NF1 (neurofibromin 1): loss of function, (2% of 122 samples, TCGA_WXS_THYM)
- NRAS (NRAS proto-oncogene, GTPase): activating, (2% of 122 samples, TCGA_WXS_THYM)
- PTPRB (protein tyrosine phosphatase receptor type B): activating, (2% of 122 samples, TCGA_WXS_THYM)
- SMARCA4 (SWI/SNF related BAF chromatin remodeling complex subunit ATPase 4): activating, (2% of 122 samples, TCGA_WXS_THYM)
- TP53 (tumor protein p53): activating, (3% of 122 samples, TCGA_WXS_THYM)
- ZMYM3 (zinc finger MYM-type containing 3): loss of function, (2% of 122 samples, TCGA_WXS_THYM)
